Transcription factor: Arntl (basic helix-loop-helix ARNT like 1) (part 2 of 4)
Species: Mus musculus
Database: TFLink, small- and large-scale evidence

Targets, continued:
Ebf1, Ebf2, Ebf4, Ebna1bp2, Ebp, Ebpl, Ecd, Ece1, Ece2, Ecel1, Ech1, Echdc1, Echdc2, Echdc3, Echs1, Eci1, Eci2, Ecpas, Ecscr, Ecsit, Ect2, Eda, Eda2r, Edc3, Edc4,
Edem1, Edem2, Edem3, Edf1, Edrf1, Eea1, Eed, Eef1a1, Eef1akmt1, Eef1akmt2, Eef1akmt3, Eef1akmt4, Eef1b2, Eef1d, Eef1e1, Eef1g, Eef2, Eef2k, Eef2kmt, Eeig1, Eeig2, Eepd1, Efcab11, Efcab12, Efcab14,
Efcab6, Efcab7, Efcab9, Efemp2, Efhd2, Efl1, Efna1, Efna3, Efna5, Efnb1, Efnb2, Efr3a, Efr3b, Eftud2, Egf, Egfem1, Egfl7, Egflam, Egfr, Egln1, Egln2, Egr1, Egr2, Ehbp1, Ehd1,
Ehd4, Ehhadh, Ehmt1, Ehmt2, Ei24, Eid1, Eid2b, Eif1, Eif1a, Eif1ad, Eif1ax, Eif1b, Eif2a, Eif2ak1, Eif2ak2, Eif2ak3, Eif2ak4, Eif2b1, Eif2b2, Eif2b3, Eif2b4, Eif2b5, Eif2d, Eif2s1, Eif2s2,
Eif2s3x, Eif3a, Eif3b, Eif3c, Eif3d, Eif3e, Eif3f, Eif3g, Eif3h, Eif3i, Eif3j1, Eif3k, Eif3m, Eif4a1, Eif4a2, Eif4a3, Eif4b, Eif4e, Eif4e2, Eif4e3, Eif4ebp1, Eif4ebp2, Eif4ebp3, Eif4enif1, Eif4g1,
Eif4g2, Eif4g3, Eif4h, Eif5, Eif5a, Eif5a2, Eif5b, Eif6, Eipr1, Elac1, Elane, Elapor1, Elapor2, Elavl1, Elavl2, Elavl4, Elf1, Elf2, Elf3, Elf4, Elk1, Elk3, Elk4, Ell, Ell2,
Ell3, Elmo1, Elmo2, Elmod2, Elmod3, Eln, Eloa, Elobl, Eloc, Elof1, Elovl1, Elovl2, Elovl3, Elovl4, Elovl5, Elovl6, Elovl7, Elp1, Elp2, Elp3, Elp4, Elp5, Elp6, Emc1, Emc10,
Emc2, Emc3, Emc7, Emc8, Emc9, Emcn, Emd, Eme1, Eme2, Emg1, Emilin1, Eml1, Eml3, Eml4, Eml5, Eml6, Emsy, Emx2, En1, En2, Enah, Enc1, Endod1, Endog, Endov,
Eng, Engase, Enho, Enkd1, Enkur, Eno1, Eno2, Enoph1, Enox2, Enpp1, Enpp5, Enpp6, Ensa, Entpd1, Entpd5, Entpd6, Entpd7, Entpd8, Entr1, Entrep2, Entrep3, Eny2, Eogt, Ep300, Ep400,
Epas1, Epb41, Epb41l1, Epb41l2, Epb41l4a, Epb41l4b, Epb41l5, Epc1, Epdr1, Epg5, Epha1, Epha2, Epha3, Epha4, Epha7, Epha8, Ephb2, Ephb3, Ephb4, Ephb6, Ephx1, Ephx2, Epm2a, Epm2aip1, Epn1,
Epn2, Epo, Epop, Eprs1, Eps15, Eps15l1, Eps8, Eral1, Erap1, Erbb3, Erbin, Erc1, Erc2, Ercc1, Ercc2, Ercc3, Ercc4, Ercc5, Ercc6, Ercc6l, Ercc6l2, Ercc8, Erfe, Erg28, Ergic1,
Ergic2, Ergic3, Erh, Eri1, Eri2, Eri3, Erich1, Erlec1, Erlin1, Erlin2, Erln, Ermp1, Ern1, Ero1a, Ero1b, Erp29, Erp44, Errfi1, Esam, Esco1, Esco2, Esd, Esf1, Espl1, Espn,
Espnl, Esr1, Esrp2, Esrra, Esrrb, Esrrg, Esyt1, Esyt2, Etaa1, Etf1, Etfa, Etfb, Etfbkmt, Etfdh, Etfrf1, Ethe1, Etl4, Etnk1, Etnk2, Etnppl, Ets2, Etv1, Etv3, Etv4, Etv5,
Etv6, Eva1a, Eva1b, Eva1c, Evi5, Evi5l, Evpl, Evx1, Ewsr1, Exd1, Exd2, Exo1, Exo5, Exoc1, Exoc1l, Exoc2, Exoc3, Exoc5, Exoc6, Exoc6b, Exoc7, Exoc8, Exosc1, Exosc10, Exosc2,
Exosc3, Exosc4, Exosc5, Exosc7, Exosc8, Exosc9, Exph5, Ext1, Ext2, Extl1, Extl2, Extl3, Eya1, Eya3, Ezh1, Ezh2, Ezr, F10, F11, F12, F2, F2r, F2rl1, F3, F5,
F7, F8, F8a, F9, Fa2h, Faah, Faap100, Faap20, Faap24, Fabp1, Fabp12, Fabp3, Fabp5, Fads1, Fads2, Fads3, Fads6, Faf1, Faf2, Fah, Fahd1, Faim, Fam107b, Fam110a, Fam110b,
Fam110c, Fam111a, Fam114a1, Fam114a2, Fam117a, Fam117b, Fam120a, Fam120b, Fam120c, Fam124a, Fam131a, Fam133b, Fam135a, Fam13a, Fam13b, Fam149b, Fam151a, Fam151b, Fam161a, Fam161b, Fam162a, Fam162b, Fam163a, Fam168a, Fam168b,
Fam169a, Fam169b, Fam171a1, Fam171a2, Fam171b, Fam174c, Fam178b, Fam184a, Fam185a, Fam187b, Fam193a, Fam20a, Fam20b, Fam20c, Fam216a, Fam217b, Fam219a, Fam219b, Fam220a, Fam221a, Fam221b, Fam222a, Fam222b, Fam227a, Fam227b,
Fam228a, Fam229b, Fam234a, Fam234b, Fam240a, Fam241a, Fam241b, Fam32a, Fam3a, Fam3b, Fam3c, Fam43a, Fam47e, Fam50a, Fam50b, Fam53a, Fam53b, Fam53c, Fam72a, Fam76a, Fam76b, Fam89a, Fam89b, Fam8a1, Fam90a1b,
Fam91a1, Fam98a, Fam98b, Fam98c, Fan1, Fanca, Fancb, Fancc, Fancd2, Fancf, Fancg, Fanci, Fancl, Fank1, Far1, Farp1, Farp2, Fars2, Farsa, Farsb, Fas, Fasn, Fastk, Fastkd1, Fastkd2,
Fastkd3, Fat1, Fau, Faxc, Fbf1, Fbh1, Fbl, Fblim1, Fbln1, Fbln5, Fbp1, Fbp2, Fbrsl1, Fbxl12, Fbxl13, Fbxl14, Fbxl16, Fbxl17, Fbxl18, Fbxl19, Fbxl2, Fbxl20, Fbxl21, Fbxl3, Fbxl5,
Fbxl7, Fbxl8, Fbxl9, Fbxo10, Fbxo11, Fbxo17, Fbxo2, Fbxo21, Fbxo22, Fbxo25, Fbxo28, Fbxo3, Fbxo30, Fbxo31, Fbxo32, Fbxo33, Fbxo34, Fbxo36, Fbxo38, Fbxo39, Fbxo4, Fbxo41, Fbxo42, Fbxo43, Fbxo44,
Fbxo45, Fbxo46, Fbxo47, Fbxo48, Fbxo5, Fbxo6, Fbxo7, Fbxo8, Fbxo9, Fbxw11, Fbxw17, Fbxw19, Fbxw2, Fbxw4, Fbxw5, Fbxw7, Fbxw9, Fcer1g, Fcer2a, Fcf1, Fcgr1, Fcgr3, Fcgrt, Fcho2, Fchsd1,
Fchsd2, Fcmr, Fcna, Fcor, Fdft1, Fdps, Fdx1, Fdx2, Fdxacb1, Fdxr, Fech, Fem1a, Fem1b, Fem1c, Fen1, Fer, Fer1l5, Fermt2, Fermt3, Ferry3, Fes, Fetub, Fez2, Fezf1, Ffar2,
Ffar4, Fga, Fgb, Fgd1, Fgd2, Fgd3, Fgd4, Fgd5, Fgd6, Fgf1, Fgf14, Fgf15, Fgf18, Fgf2, Fgf20, Fgf21, Fgf22, Fgf9, Fgfr1, Fgfr1op2, Fgfr2, Fgfr3, Fgfr4, Fgfrl1, Fgg,
Fggy, Fh1, Fhad1, Fhdc1, Fhip1b, Fhip2a, Fhip2b, Fhit, Fhl1, Fhl4, Fhod1, Fhod3, Fibp, Ficd, Fignl1, Filip1, Filip1l, Fip1l1, Fis1, Fitm2, Fiz1, Fkbp10, Fkbp11, Fkbp14, Fkbp15,
Fkbp1a, Fkbp2, Fkbp3, Fkbp4, Fkbp5, Fkbp7, Fkbp8, Fkbp9, Fkrp, Fktn, Flacc1, Flad1, Flcn, Fli1, Flii, Flna, Flnb, Flot1, Flot2, Flrt2, Flrt3, Flt1, Flt3l, Flvcr1, Flvcr2,
Flywch1, Fmc1, Fmn1, Fmnl2, Fmnl3, Fmo1, Fmo5, Fmr1, Fmr1nb, Fn1, Fn3k, Fn3krp, Fnbp1, Fnbp1l, Fnbp4, Fndc3a, Fndc3b, Fndc3c1, Fndc4, Fndc7, Fnip1, Fnip2, Fnta, Fntb, Focad,
Fos, Fosb, Fosl1, Fosl2, Foxa2, Foxa3, Foxc1, Foxd2, Foxf1, Foxj1, Foxj2, Foxj3, Foxk1, Foxk2, Foxm1, Foxn2, Foxn3, Foxo1, Foxo3, Foxo4, Foxo6, Foxp1, Foxp2, Foxp4, Foxq1,
Foxr1, Foxred1, Foxred2, Fpgs, Fpgt, Fpr1, Fra10ac1, Fras1, Frat1, Frat2, Frem2, Frg1, Frg2f1, Frmd4a, Frmd4b, Frmd5, Frmd6, Frmd8, Frmpd1, Frs2, Frs3, Fry, Fryl, Fscn1, Fsd1,
Fst, Fstl1, Fstl3, Ftcd, Fth1, Ftl1, Fto, Ftsj1, Ftsj3, Fubp1, Fubp3, Fuca1, Fuca2, Fundc1, Fundc2, Fuom, Furin, Fus, Fut10, Fut2b, Fut8, Fv1, Fxn, Fxr1, Fxr2,
Fxyd1, Fxyd5, Fyco1, Fyn, Fyttd1, Fzd1, Fzd2, Fzd3, Fzd4, Fzd5, Fzd7, Fzr1, G0s2, G2e3, G3bp1, G3bp2, G430095P16Rik, G6pc1, G6pc3, G6pdx, Gaa, Gabarap, Gabarapl1, Gabarapl2, Gabbr1,
Gabpa, Gabpb1, Gabpb2, Gabrd, Gabrr2, Gad2, Gadd45a, Gadd45b, Gadd45g, Gak, Gal3st4, Gale, Galk1, Galk2, Galns, Galnt1, Galnt10, Galnt11, Galnt15, Galnt2, Galnt4, Galnt7, Galnt9, Galr3, Galt,
Gamt, Gan, Ganab, Ganc, Gapdh, Gapvd1, Gar1, Garem1, Garem2, Garin1a, Garin4, Garin5a, Garnl3, Gars1, Gart, Gas1, Gas2, Gas2l1, Gas2l3, Gas7, Gata2, Gata3, Gata3un, Gata4, Gata5,
Gata6, Gatad2a, Gatad2b, Gatb, Gatc, Gatd1, Gatd3a, Gatm, Gba2, Gbe1, Gbf1, Gbgt1, Gbp10, Gbp11, Gbp2, Gbp4, Gbp5, Gbp6, Gbp7, Gbp8, Gbp9, Gc, Gcat, Gcc1, Gcc2,
Gcdh, Gcfc2, Gcgr, Gch1, Gchfr, Gck, Gckr, Gclc, Gclm, Gcn1, Gcnt2, Gcnt4, Gcsh, Gda, Gdap1, Gdap2, Gde1, Gdf10, Gdf15, Gdf9, Gdi1, Gdi2, Gdpd5, Gdpgp1, Gemin2,
Gemin4, Gemin6, Gemin7, Gemin8, Gen1, Get1, Get3, Get4, Gfap, Gfer, Gfm1, Gfm2, Gfod1, Gfod2, Gfpt1, Gfra1, Gfra4, Gfus, Gga1, Gga2, Gga3, Ggact, Ggct, Ggcx, Ggh,
Ggn, Ggnbp1, Ggnbp2, Ggps1, Ggt1, Ggt6, Ggt7, Ggta1, Ghdc, Ghitm, Ghr, Gid4, Gid8, Gigyf2, Gimap1, Gimap9, Gimd1, Gin1, Ginm1, Gins1, Gins2, Gins3, Gins4, Gipc1, Git1,
Git2, Gjb1, Gjb2, Gjb6, Gjc1, Gjd3, Gk, Gk5, Gkap1, Gkn3, Gla, Glb1, Glb1l, Glb1l2, Glcci1, Glce, Gldc, Gldn, Gle1, Glg1, Gli2, Gli3, Glipr2, Glis2, Glmn,
Glmp, Glo1, Glp1r, Glra3, Glrx, Glrx2, Glrx3, Glrx5, Gls, Gls2, Glt1d1, Glt28d2, Glt8d2, Gltp, Glud1, Glul, Glyctk, Glyr1, Gm10032, Gm10135, Gm10153, Gm10190, Gm10277, Gm10306, Gm10382,
Gm10447, Gm10642, Gm10643, Gm10644, Gm10654, Gm10699, Gm10715, Gm10717, Gm10718, Gm10719, Gm10720, Gm10722, Gm10762, Gm10775, Gm10778, Gm10800, Gm10837, Gm10840, Gm10941, Gm10974, Gm11042, Gm11168, Gm11175, Gm11214, Gm11939,
Gm11992, Gm12258, Gm14190, Gm14322, Gm14399, Gm14403, Gm14418, Gm14548, Gm15217, Gm16253, Gm17067, Gm17324, Gm17535, Gm20390, Gm20422, Gm20431, Gm20441, Gm20449, Gm20458, Gm20479, Gm20503, Gm20517, Gm20518, Gm20521, Gm20537,
Gm20547, Gm20683, Gm20695, Gm20696, Gm20715, Gm21738, Gm21969, Gm21974, Gm21981, Gm21985, Gm21992, Gm2381, Gm26596, Gm266, Gm26620, Gm26920, Gm26938, Gm27021, Gm27029, Gm28041, Gm28043, Gm28044, Gm28047, Gm28051, Gm28539,
Gm28778, Gm29094, Gm29394, Gm29427, Gm29609, Gm2a, Gm3086, Gm3336, Gm3468, Gm3625, Gm37240, Gm37988, Gm38303, Gm42688, Gm42791, Gm42878, Gm42957, Gm43302, Gm43552, Gm43720, Gm43738, Gm44503, Gm49342, Gm49486, Gm4952,
Gm49948, Gm5089, Gm5113, Gm5134, Gm5142, Gm5148, Gm527, Gm5414, Gm5444, Gm5447, Gm5464, Gm5475, Gm5617, Gm5627, Gm6658, Gm6899, Gm7008, Gm8127, Gm8206, Gm826, Gm9758, Gm9776, Gm9903, Gm9925, Gm9936,
Gm9945, Gm9949, Gm9955, Gm9958, Gm9978, Gmcl1, Gmeb1, Gmeb2, Gmfb, Gmfg, Gmip, Gmnn, Gmppa, Gmppb, Gmpr, Gmpr2, Gna11, Gna12, Gna13, Gna14, Gna15, Gnai1, Gnai2, Gnai3, Gnaq,
Gnas, Gnat1, Gnaz, Gnb1, Gnb1l, Gnb2, Gnb3, Gnb4, Gne, Gng10, Gng12, Gng2, Gng5, Gng8, Gnl1, Gnl2, Gnl3, Gnmt, Gnpat, Gnpda1, Gnpnat1, Gnptg, Gns, Golga1, Golga2,
Golga3, Golga4, Golga5, Golga7, Golgb1, Golim4, Golm2, Golph3, Golph3l, Golt1a, Golt1b, Gon7, Gopc, Gorab, Gorasp1, Gorasp2, Gosr1, Gosr2, Got1, Got2, Gpaa1, Gpalpp1, Gpam, Gpank1, Gpat2,
Gpat3, Gpat4, Gpatch11, Gpatch2, Gpatch2l, Gpatch3, Gpatch4, Gpatch8, Gpbar1, Gpbp1, Gpbp1l1, Gpc1, Gpc2, Gpc4, Gpc5, Gpc6, Gpcpd1, Gpd1, Gpd1l, Gpd2, Gphn, Gphr, Gpi1, Gpkow, Gpld1,
Gpn1, Gpn2, Gpn3, Gpnmb, Gpr107, Gpr108, Gpr132, Gpr135, Gpr137, Gpr137c, Gpr143, Gpr146, Gpr155, Gpr156, Gpr157, Gpr158, Gpr160, Gpr162, Gpr176, Gpr180, Gpr19, Gpr3, Gpr35, Gpr75, Gpr84,
Gpr85, Gprasp1, Gprasp2, Gprasp3, Gprc5a, Gprc5c, Gprin1, Gprin3, Gps1, Gps2, Gpsm1, Gpsm2, Gpt, Gpt2, Gpx1, Gpx4, Gpx6, Gramd1a, Gramd1b, Gramd1c, Gramd2b, Gramd4, Grb10, Grb14, Grb2,
Grb7, Grcc10, Greb1l, Grem2, Grep1, Grhl1, Grhpr, Grid2ip, Grik4, Grin1, Grin2a, Grin3b, Grina, Grip1, Gripap1, Grk2, Grk4, Grk5, Grk6, Grm1, Grm2, Grm8, Grn, Grpel1, Grpel2,
Grsf1, Grtp1, Grwd1, Gsap, Gsc2, Gsdme, Gse1, Gsk3a, Gsk3b, Gskip, Gsn, Gspt1, Gsr, Gss, Gsta1, Gsta2, Gsta3, Gsta4, Gstcd, Gstk1, Gstm1, Gstm3, Gstm4, Gstm5, Gstm7,
Gsto1, Gsto2, Gstp1, Gstp2, Gstp3, Gstt1, Gstt2, Gstt3, Gstz1, Gsx2, Gtf2a1, Gtf2a2, Gtf2b, Gtf2e1, Gtf2e2, Gtf2f1, Gtf2f2, Gtf2h1, Gtf2h2, Gtf2h3, Gtf2h4, Gtf2h5, Gtf2i, Gtf2ird1, Gtf2ird2,
Gtf3a, Gtf3c1, Gtf3c2, Gtf3c3, Gtf3c4, Gtf3c5, Gtf3c6, Gtpbp1, Gtpbp10, Gtpbp2, Gtpbp3, Gtpbp4, Gtpbp6, Gtse1, Gtsf1, Guca1b, Gucd1, Gucy1a2, Gucy2c, Gucy2e, Guf1, Guk1, Gusb, Gxylt1, Gyg1,
Gypa, Gypc, Gys1, Gys2, Gzf1, Gzmc, H13, H1f1, H1f2, H1f3, H1f4, H1f7, H1f8, H2-D1, H2-Eb2, H2-K1, H2-Q1, H2-Q6, H2-Q7, H2ac11, H2ac12, H2ac13, H2ac15, H2ac18, H2ac21,
H2ac22, H2ac23, H2ac4, H2ac6, H2ac7, H2ac8, H2aj, H2ax, H2az1, H2az2, H2bc1, H2bc12, H2bc14, H2bc18, H2bc22, H2bc3, H2bc4, H2bc7, H2bc9, H3-3a, H3c1, H3c2, H4c1, H60b, H6pd,
Haao, Habp2, Habp4, Hacd1, Hacd2, Hacd3, Hacd4, Hace1, Hacl1, Hacl2, Hadh, Hadha, Hadhb, Hagh, Haghl, Hal, Hamp, Hap1, Hapln2, Hapln3, Hapln4, Harbi1, Hars1, Hars2, Has2,
Haspin, Hat1, Haus1, Haus2, Haus3, Haus4, Haus5, Haus6, Haus8, Hax1, Hbegf, Hbp1, Hbq1a, Hbs1l, Hcar2, Hccs, Hcfc1, Hcfc1r1, Hcfc2, Hcn1, Hcn3, Hcst, Hdac10, Hdac11, Hdac4,
Hdac5, Hdac6, Hdc, Hdgf, Hdgfl2, Hdgfl3, Hdhd2, Hdhd3, Hdhd5, Hdlbp, Heatr1, Heatr3, Heatr5a, Heatr5b, Heatr6, Hebp1, Hebp2, Heca, Hectd1, Hectd2, Hectd3, Hectd4, Hecw2, Heg1, Helb,
Hells, Helq, Hemk1, Hemk2, Hepacam2, Herc1, Herc2, Herc3, Herc4, Herc6, Herpud1, Herpud2, Hes1, Hes6, Hexa, Hexd, Hexim1, Hey2, Hfe, Hgd, Hgfac, Hgh1, Hgs, Hgsnat, Hhat,
Hhex, Hhipl2, Hibadh, Hibch, Hic2, Hid1, Hif1a, Hif1an, Hif3a, Higd1a, Higd1c, Higd2a, Hikeshi, Hilpda, Hinfp, Hint2, Hint3, Hip1, Hip1r, Hipk1, Hipk2, Hipk3, Hira, Hirip3, Hist1h2ap,
Hivep1, Hivep2, Hivep3, Hjurp, Hjv, Hk1, Hk2, Hlf, Hltf, Hlx, Hmbox1, Hmbs, Hmces, Hmcn1, Hmcn2, Hmg20a, Hmg20b, Hmga1, Hmga2, Hmgb1, Hmgb2, Hmgb3, Hmgcl, Hmgcll1, Hmgcr,
Hmgn1, Hmgn2, Hmgn5, Hmgxb3, Hmmr, Hmox1, Hmox2, Hnf1a, Hnf1b, Hnf4a, Hnrnpa0, Hnrnpa1, Hnrnpa2b1, Hnrnpa3, Hnrnpab, Hnrnpc, Hnrnpd, Hnrnpdl, Hnrnpf, Hnrnph1, Hnrnph2, Hnrnph3, Hnrnpk, Hnrnpl, Hnrnpll,
Hnrnpm, Hnrnpr, Hnrnpu, Hnrnpul1, Hnrnpul2, Hoatz, Hoga1, Homer1, Homer2, Homer3, Homez, Hook1, Hook2, Hook3, Hopx, Hormad2, Hoxa1, Hoxa10, Hoxa11, Hoxa4, Hoxa7, Hoxa9, Hoxb1, Hoxb13, Hoxb4,
Hoxb9, Hoxc13, Hoxc4, Hoxc5, Hoxc8, Hoxc9, Hoxd1, Hoxd10, Hoxd3, Hoxd4, Hoxd8, Hp, Hp1bp3, Hpca, Hpcal1, Hpcal4, Hpd, Hpdl, Hpf1, Hpgd, Hpn, Hps1, Hps3, Hps4, Hps5,
Hpse, Hpx, Hras, Hrg, Hrh3, Hrk, Hrob, Hs1bp3, Hs2st1, Hs3st1, Hs3st3a1, Hs3st3b1, Hs3st6, Hs6st1, Hs6st2, Hsbp1, Hscb, Hsd11b1, Hsd17b10, Hsd17b11, Hsd17b12, Hsd17b13, Hsd17b14, Hsd17b2, Hsd17b3,
Hsd17b4, Hsd17b7, Hsd17b8, Hsd3b3, Hsd3b7, Hsdl1, Hsdl2, Hsf1, Hsf2, Hsf2bp, Hsf4, Hsp90aa1, Hsp90ab1, Hsp90b1, Hspa12b, Hspa13, Hspa14, Hspa1a, Hspa1l, Hspa2, Hspa4, Hspa4l, Hspa5, Hspa8, Hspa9,
Hspb1, Hspb6, Hspb7, Hspb8, Hspbap1, Hspbp1, Hspd1, Hspe1, Hspg2, Hsph1, Htatip2, Htatsf1, Htr3b, Htra2, Htra3, Hunk, Hus1, Huwe1, Hyal1, Hyal2, Hyal3, Hycc1, Hycc2, Hyi, Hykk,
Hyls1, Hyou1, Hypk, Iah1, Iars1, Iba57, Ibtk, Ica1, Ica1l, Icam1, Icam2, Icam4, Icam5, Ice1, Ice2, Icmt, Icosl, Id1, Id2, Id3, Id4, Idh1, Idh2, Idh3a, Idh3b,
Idh3g, Idi1, Idnk, Ido1, Ido2, Ids, Idua, Ier3ip1, Ier5, Iffo1, Iffo2, Ifi206, Ifi211, Ifi27l2a, Ifi30, Ifi35, Ifih1, Ifit1, Ifit1bl1, Ifit1bl2, Ifit2, Ifit3b, Ifitm2, Ifitm3, Ifnar1,
Ifnar2, Ifngr1, Ifngr2, Ifrd1, Ifrd2, Ift122, Ift140, Ift172, Ift20, Ift22, Ift25, Ift27, Ift38, Ift46, Ift52, Ift54, Ift56, Ift57, Ift74, Ift80, Ift81, Ift88, Iftap, Igbp1, Igf1,
Igf1r, Igf2, Igf2bp1, Igf2bp3, Igf2r, Igfals, Igfbp1, Igfbp2, Igfbp4, Ighmbp2, Ighv4-1, Ighv7-3, Igkv6-13, Igsf11, Igsf3, Igsf5, Igsf6, Igsf8, Igsf9, Igtp, Ihh, Ik, Ikbip, Ikbkb, Ikbke,
Ikbkg, Ikzf2, Ikzf4, Ikzf5, Il10rb, Il11ra1, Il13ra1, Il15ra, Il17b, Il17rb, Il18bp, Il1a, Il1b, Il1r1, Il1r2, Il1rap, Il1rn, Il2, Il20ra, Il20rb, Il21r, Il22ra1, Il2ra, Il2rb, Il3ra,
Il4i1, Il4ra, Il6, Il6ra, Il6st, Il7, Ildr2, Ilf2, Ilf3, Ilk, Ilkap, Ilrun, Immp2l, Immt, Imp4, Impa2, Impact, Impdh1, Impdh2, Inafm1, Inava, Inca1, Incenp, Inf2, Ing1,
Ing2, Ing3, Ing5, Inhbc, Inhbe, Inhca, Inip, Inka1, Inka2, Inmt, Ino80, Ino80b, Ino80c, Ino80d, Ino80e, Inpp4a, Inpp4b, Inpp5a, Inpp5d, Inpp5e, Inpp5f, Inpp5k, Inppl1, Insc, Insig1,
Insig2, Insm1, Insr, Insrr, Ints1, Ints10, Ints11, Ints12, Ints13, Ints14, Ints2, Ints3, Ints4, Ints5, Ints6, Ints6l, Ints7, Ints8, Ints9, Intu, Invs, Ip6k1, Ip6k2, Ipmk, Ipo11,
Ipo13, Ipo4, Ipo5, Ipo7, Ipo8, Ipo9, Ipp, Iqank1, Iqcb1, Iqcc, Iqcg, Iqch, Iqck, Iqgap1, Iqgap2, Iqgap3, Iqsec1, Irag1, Irag2, Irak1, Irak1bp1, Irak2, Irak3, Irak4, Ireb2,
Irf1, Irf2, Irf2bp1, Irf2bp2, Irf2bpl, Irf3, Irf5, Irf6, Irf7, Irf8, Irf9, Irgm1, Irgm2, Irgq, Irs1, Irs2, Irs3, Irs4, Irx3, Irx5, Isca1, Isca2, Iscu, Isg20, Isl2,
Islr2, Ism1, Ism2, Isoc1, Isoc2a, Isoc2b, Ist1, Isy1, Itfg2, Itga1, Itga2b, Itga6, Itga7, Itgad, Itgal, Itgav, Itgb1bp1, Itgb2, Itgb3, Itgb3bp, Itgb5, Itih1, Itih2, Itih3, Itih4,
Itih5, Itln1, Itpa, Itpk1, Itpkc, Itpr1, Itpr2, Itpr3, Itprid2, Itprip, Itpripl1, Itsn1, Itsn2, Ivd, Ivns1abp, Iyd, Izumo4, Jade1, Jade2, Jade3, Jag1, Jak1, Jak2, Jakmip3, Jaml,
Jarid2, Jcad, Jdp2, Jkamp, Jmjd1c, Jmjd4, Jmjd6, Jmjd8, Jmy, Josd1, Josd2, Jph1, Jpt1, Jpt2, Jrk, Jtb, Jun, Junb, Jup, Kalrn, Kank1, Kank2, Kansl1, Kansl1l, Kansl2,
Kansl3, Kantr, Kars1, Kat14, Kat2a, Kat2b, Kat5, Kat6a, Kat6b, Kat7, Kat8, Katna1, Katnal1, Katnal2, Katnb1, Katnbl1, Katnip, Kazald1, Kazn, Kbtbd11, Kbtbd12, Kbtbd2, Kbtbd3, Kbtbd4, Kbtbd6,
Kbtbd7, Kbtbd8, Kcmf1, Kcna6, Kcnab1, Kcnab2, Kcnab3, Kcnb1, Kcnb2, Kcnc1, Kcnc3, Kcnd3, Kcne1, Kcne3, Kcng3, Kcnh2, Kcnh4, Kcnh6, Kcnip1, Kcnip2, Kcnj1, Kcnj11, Kcnj2, Kcnj4, Kcnk10,
Kcnk3, Kcnk5, Kcnk9, Kcnma1, Kcnn1, Kcnn2, Kcnn4, Kcnq1, Kcnq2, Kcnq3, Kcns1, Kcnt1, Kcp, Kctd1, Kctd10, Kctd12, Kctd13, Kctd15, Kctd18, Kctd2, Kctd21, Kctd5, Kctd6, Kctd7, Kctd9,
Kdelr2, Kdg4, Kdm1a, Kdm1b, Kdm2b, Kdm3a, Kdm3b, Kdm4a, Kdm4b, Kdm4c, Kdm5a, Kdm5b, Kdm5c, Kdm6a, Kdm7a, Kdm8, Kdr, Kdsr, Keap1, Keg1, Kel, Khdc4, Khdrbs1, Khk, Khnyn,
Khsrp, Kiaa0100, Kiaa0895, Kiaa1522, Kidins220, Kif11, Kif13a, Kif13b, Kif14, Kif15, Kif16b, Kif17, Kif18a, Kif19a, Kif1a, Kif1b, Kif1c, Kif20b, Kif21a, Kif21b, Kif22, Kif24, Kif26a, Kif2c, Kif5c,
Kif9, Kifap3, Kifbp, Kifc1, Kifc2, Kifc3, Kifc5b, Kin, Kirrel1, Kirrel3, Kiss1, Kiss1r, Kiz, Klb, Klc1, Klc2, Klc3, Klc4, Klf10, Klf11, Klf13, Klf15, Klf16, Klf2, Klf3,
Klf4, Klf5, Klf7, Klf9, Klhdc10, Klhdc3, Klhdc4, Klhdc7a, Klhdc8a, Klhdc8b, Klhl10, Klhl11, Klhl12, Klhl14, Klhl15, Klhl17, Klhl18, Klhl2, Klhl20, Klhl21, Klhl22, Klhl24, Klhl25, Klhl26, Klhl28,
Klhl32, Klhl36, Klhl42, Klhl7, Klhl8, Klhl9, Klk1b4, Klkb1, Kmo, Kmt2a, Kmt2b, Kmt2d, Kmt2e, Kmt5a, Kmt5b, Kmt5c, Kng1, Kng2, Knl1, Knop1, Knstrn, Kntc1, Kpna1, Kpna2, Kpna3,
Kpna4, Kpna6, Kpnb1, Kptn, Krabd3, Kras, Krcc1, Kremen1, Kri1, Krit1, Krr1, Krt18, Krt222, Krt23, Krt26, Krt28, Krt4, Krt72, Krt8, Krt80, Krt88, Krt9, Krtap13-1, Krtap16-1, Krtap19-4,
Krtcap2, Krtcap3, Ksr1, Ksr2, Kti12, Ktn1, Kxd1, Kyat1, Kyat3, L1cam, L2hgdh, L3hypdh, L3mbtl2, L3mbtl3, Lacc1, Lactb2, Lad1, Lair1, Lama5, Lamb3, Lamc1, Lamc3, Lamp1, Lamp2, Lamtor1,
Lamtor2, Lamtor3, Lamtor4, Lamtor5, Lancl1, Lancl2, Lap3, Laptm4a, Laptm4b, Large1, Large2, Larp1, Larp1b, Larp4, Larp4b, Larp7, Lars1, Lars2, Las1l, Lasp1, Lat2, Lats1, Lats2, Lbh, Lbhd1,
Lbp, Lbr, Lbx2, Lca5, Lcat, Lclat1, Lcmt1, Lcmt2, Lcn2, Lcn3, Lcor, Lcorl, Lcp1, Lctl, Ldaf1, Ldah, Ldb1, Ldb2, Ldb3, Ldha, Ldhd, Ldlrad3, Ldlrad4, Ldlrap1, Leap2,
Lef1, Lefty1, Lekr1, Lemd2, Lemd3, Leng8, Leng9, Leprot, Leprotl1, Letm1, Letm2, Letmd1, Lfng, Lgals1, Lgals12, Lgals3bp, Lgals4, Lgals8, Lgals9, Lgalsl, Lgi3, Lgi4, Lgmn, Lgr4, Lgr5,
Lgr6, Lhfpl2, Lhfpl3, Lhfpl6, Lhfpl7, Lhpp, Lhx1, Lhx2, Lias, Liat1, Lifr, Lig1, Lig3, Lig4, Lilrb4a, Lima1, Limch1, Limd2, Limk1, Limk2, Lims1, Lims2, Lin37, Lin52, Lin54,
Lin7b, Lin7c, Lingo1, Lins1, Lipa, Lipc, Lipe, Lipg, Lipo3, Lipt1, Lipt2, Litaf, Llgl1, Llgl2, Llph, Lman1, Lman2, Lmbr1, Lmbr1l, Lmbrd1, Lmbrd2, Lmf1, Lmln, Lmna, Lmnb1,
Lmnb2, Lmo2, Lmo4, Lmo7, Lmtk2, Lmtk3, Lmx1a, Lnpep, Lnpk, Lnx1, Lnx2, Lonp1, Lonp2, Lonrf1, Lonrf2, Lonrf3, Lox, Loxl1, Loxl3, Loxl4, Lpar1, Lpar2, Lpar5, Lpar6, Lpcat1,
Lpcat3, Lpcat4, Lpgat1, Lpin1, Lpin2, Lpin3, Lpp, Lrat, Lratd1, Lratd2, Lrba, Lrch3, Lrfn2, Lrfn4, Lrg1, Lrguk, Lrif1, Lrig1, Lrig2, Lrig3, Lrmda, Lrp1, Lrp10, Lrp11, Lrp12,
Lrp1b, Lrp2, Lrp2bp, Lrp3, Lrp4, Lrp5, Lrp6, Lrp8, Lrpap1, Lrpprc, Lrr1, Lrrc1, Lrrc10b, Lrrc14, Lrrc17, Lrrc18, Lrrc20, Lrrc24, Lrrc27, Lrrc28, Lrrc3, Lrrc37a, Lrrc39, Lrrc3b, Lrrc40,
Lrrc41, Lrrc42, Lrrc45, Lrrc47, Lrrc49, Lrrc51, Lrrc56, Lrrc57, Lrrc58, Lrrc59, Lrrc61, Lrrc63, Lrrc73, Lrrc74b, Lrrc75a, Lrrc75b, Lrrc8a, Lrrc8c, Lrrc8d, Lrrc8e, Lrrcc1, Lrrd1, Lrrfip1, Lrrfip2, Lrriq3,
Lrrk1, Lrrk2, Lrrn2, Lrrn4cl, Lrsam1, Lrtm2, Lrwd1, Lsg1, Lsm1, Lsm10, Lsm11, Lsm14a, Lsm14b, Lsm3, Lsm4, Lsm5, Lsm6, Lsm7, Lsm8, Lsmem1, Lsp1, Lsr, Lss, Lta, Lta4h,
Ltbp1, Ltbp2, Ltbp4, Ltbr, Ltn1, LTO1, Ltv1, Luc7l, Luc7l2, Luc7l3, Lurap1, Lurap1l, Luzp1, Lxn, Ly6e, Ly6g6d, Ly6k, Ly75, Ly96, Lyar, Lyl1, Lyn, Lypd6, Lypla1, Lypla2,
Lyplal1, Lyrm1, Lyrm4, Lyrm7, Lyrm9, Lyset, Lysmd3, Lysmd4, Lyst, Lzic, Lztfl1, Lztr1, Lzts1, Lzts2, Lzts3, M6pr, Mab21l4, Macf1, Macir, Maco1, Macrod1, Macrod2, Macroh2a1, Mad1l1, Mad2l1,
Mad2l1bp, Mad2l2, Madcam1, Madd, Maea, Maf, Maf1, Mafa, Mafb, Maff, Mafg, Mafk, Mageb3, Maged1, Maged2, Magee1, Magel2, Magi1, Magi3, Magoh, Magohb, Magt1, Maip1, Mak, Mak16,
Mal2, Malsu1, Malt1, Mamdc4, Maml1, Maml3, Mamld1, Mamstr, Man1a, Man1a2, Man1b1, Man1c1, Man2b1, Man2b2, Man2c1, Manba, Manbal, Manea, Maneal, Manf, Mansc1, Mansc4, Maoa, Maob, Map1a,
Map1b, Map1lc3a, Map1lc3b, Map2, Map2k1, Map2k2, Map2k3, Map2k4, Map2k5, Map2k6, Map2k7, Map3k1, Map3k10, Map3k12, Map3k14, Map3k2, Map3k20, Map3k21, Map3k3, Map3k4, Map3k5, Map3k6, Map3k7, Map3k8, Map3k9,
Map4, Map4k1, Map4k3, Map4k4, Map4k5, Map7, Map7d1, Map9, Mapda, Mapk1, Mapk12, Mapk13, Mapk14, Mapk15, Mapk1ip1, Mapk1ip1l, Mapk3, Mapk4, Mapk6, Mapk7, Mapk8, Mapk8ip2, Mapk8ip3, Mapk9, Mapkap1,
Mapkapk2, Mapkapk3, Mapkapk5, Mapre1, Mapre2, Mapt, Marchf10, Marchf2, Marchf3, Marchf5, Marchf6, Marchf7, Marchf8, Marchf9, Marcksl1, Marf1, Mark2, Mars1, Mars2, Marveld1, Marveld2, Marveld3, Maskbp3, Masp1, Masp2,
Mast1, Mast2, Mast3, Mast4, Mastl, Mat1a, Mat2a, Mat2b, Matcap1, Matn3, Matn4, Matr3, Mau2, Mavs, Max, Mb21d2, Mbd2, Mbd3, Mbd4, Mbd5, Mbd6, Mbip, Mbl1, Mbl2, Mblac1,
Mblac2, Mbnl1, Mbnl2, Mbp, Mbtd1, Mbtps1, Mbtps2, Mc1r, Mc5r, Mcat, Mccc1, Mccc2, Mcee, Mcemp1, Mcf2l, Mcfd2, Mcidas, Mcl1, Mcm10, Mcm2, Mcm3, Mcm3ap, Mcm4, Mcm6, Mcm7,
Mcm8, Mcmbp, Mcoln1, Mcph1, Mcrip1, Mcrip2, Mcrs1, Mctp1, Mctp2, Mcts2, Mcu, Mcub, Mcur1, Mdc1, Mdga1, Mdh1b, Mdh2, Mdm2, Mdm4, Mdn1, Mdp1, Me1, Me2, Me3, Mea1,
Meaf6, Meak7, Mecom, Mecp2, Mecr, Med1, Med11, Med12, Med12l, Med13, Med13l, Med15, Med16, Med17, Med18, Med19, Med20, Med21, Med22, Med24, Med25, Med26, Med27, Med28, Med29,
Med30, Med31, Med4, Med6, Med7, Med8, Med9, Medag, Mef2a, Mef2b, Mef2c, Mef2d, Megf11, Megf6, Megf9, Mei4, Meig1, Meiob, Meiosin, Meis1, Meis2, Meis3, Melk, Memo1, Men1,
Mepce, Mertk, Mesd, Mesp2, Met, Metap1, Metap1d, Metap2, Metrn, Metrnl, Mettl1, Mettl13, Mettl14, Mettl15, Mettl16, Mettl17, Mettl18, Mettl2, Mettl21a, Mettl22, Mettl23, Mettl25, Mettl25b, Mettl26, Mettl27,
Mettl28, Mettl3, Mettl4, Mettl5, Mettl6, Mettl8, Mettl9, Mex3a, Mex3b, Mex3c, Mex3d, Mfap1a, Mfap1b, Mfap3, Mfap3l, Mff, Mfge8, Mfhas1, Mfn1, Mfsd1, Mfsd11, Mfsd12, Mfsd2a, Mfsd2b, Mfsd8,
Mga, Mgat1, Mgat2, Mgat3, Mgat4a, Mgat4b, Mgat4c, Mgat5, Mgat5b, Mgll, Mgme1, Mgmt, Mgrn1, Mgst1, Mgst2, Mgst3, Mia2, Mia3, Mib1, Mib2, Mical2, Micall2, Micos10, Micos13, Micu1,
Micu2, Micu3, Mid1, Mid1ip1, Mid2, Mideas, Midn, Mief1, Mief2, Mien1, Mier1, Mier2, Mif, Mif4gd, Miga2, Miip, Mims1, Mims2, Mindy1, Mindy2, Mindy3, Mindy4, Mink1, Minpp1, Mipep,
Mipol1, Mis12, Mis18a, Mis18bp1, Misfa, Misp, Misp3, Mitd1, Mitf, Mix23, Mki67, Mkks, Mkln1, Mknk1, Mknk2, Mkrn1, Mkrn2, Mks1, Mkx, Mlec, Mlf2, Mlh1, Mlh3, Mllt1, Mllt10,
Mllt11, Mllt3, Mllt6, Mlph, Mlst8, Mlx, Mlxip, Mlxipl, Mlycd, Mmaa, Mmab, Mmachc, Mmadhc, Mmd, Mme, Mmgt1, Mmgt2, Mmp11, Mmp14, Mmp15, Mmp16, Mmp17, Mmp19, Mmp24, Mmp25
